Set: TE6_OESOPHAGUS
Species: Homo sapiens
Database: Harmonizome dataset CCLE Cell Line Proteomics
Description: Esophageal Squamous Cell Carcinoma cell line (Cancer Cell Line Encyclopedia)
Link: https://depmap.org/portal/cell_line/TE6_OESOPHAGUS
Set type: cell line
Association: gene-cell line associations by differential expression of genes across cell lines
Measurement: protein expression by mass spectrometry

Genes (323):
GORAB, PRKACA, SH3D19, ARSD, THTPA, JDP2, MICOS13, TBX3, GTF3C3, SKA2, FGGY, AGTRAP, TWF2, B4GALT7, FARSA, STAM2, EIF2B4, DNLZ, GUK1, NIBAN1, NT5C2, TYMP, ZFTRAF1, NKX2-1, HEATR5B,
ZZEF1, RUBCN, PYROXD2, PI4KB, UBE2J1, FAM120B, KCTD12, KDM3B, SNX11, XPOT, C10orf88, PLAU, IGSF8, ISG20, APOBEC3F, PSMD14, DCAF6, SENP3, FBXO6, PRIM1, PROM2, RPS6KA4, PLEC, VCP, ADIRF,
RMC1, GMNN, CALR, IMPDH2, SLIT1, MOB1B, PRKCD, RAP1GDS1, CDK4, ANKIB1, IGFBP3, RTN1, SENP1, GDPD3, WRNIP1, UBXN2A, MIER1, ITIH2, CHCHD3, FAM221A, OSBPL6, GBP2, MRPS16, NELFCD, SLC35F6,
HSPA4, IARS2, RNF214, FAM91A1, PPP1R1B, SMPD2, EXOC6, ATP5PB, HELZ, NONO, TRIM22, KRT10, UBE2C, NCAPG2, KIF3A, LDAF1, TAP1, MSANTD4, TCOF1, RSU1, PAN2, CD81, PITHD1, VPS35, SFXN2,
KHDRBS1, NEK1, SLC5A3, SRF, MMAA, AGPAT5, AP1AR, PMPCA, QRSL1, SMARCA1, WWC3, FRYL, DOLPP1, BABAM2, STRBP, CD38, ZNF579, EPB41L1, ABCD3, ATXN2L, CALCOCO1, APOB, ITGA2B, PDHA1, PML,
OGT, RIPK2, PUF60, TSC1, TNFRSF12A, ANKRD27, SCO1, SIPA1L2, LY6D, RNF149, MTO1, COL5A1, C11orf68, GAPVD1, BCKDK, GNPAT, PSMA6, STAM, SYVN1, SERPINE1, SRP72, XRCC6, PNPLA2, DCP1A, MCM3AP,
HINT2, SEPTIN9, TOP2B, SBF2, SCEL, RCOR3, STARD13, ZNF845, RPL21, ORC4, PRDX1, NDUFA6, MZB1, MGAT2, EIF3I, POLE, FLII, HID1, TCIRG1, SAC3D1, UBE2H, GOLIM4, LMBRD2, CDK2, DUSP22,
ZSCAN21, TBCD, DLST, WAS, SLC4A2, LMCD1, DLG3, PRPF8, PGD, RHEBP1, GGH, DCTN6, GLIPR2, NT5DC3, NDUFS1, MRPL54, CAMK2G, POLR3K, THAP4, ATP6V1D, POM121C, ABCC2, SPANXB1, PSMC3, STEAP4,
CMSS1, GPNMB, ATM, HAGH, DDX49, FBXO21, OS9, RPL10, DCUN1D4, NCAPH, ECHS1, FKBP4, ESCO1, DCAF8L2, TSPO, ROGDI, EEF1A1, C19orf12, RTF2, MZT2A, GPD2, SYNE3, NSD2, EPB41, AKAP8L,
FKBP9, PHF8, RPL36AL, POLR3B, RBBP7, KLHL11, PRKCA, FKBP10, ATP13A3, HK2, CST6, SELENOT, SELENOK, APIP, RNF40, ANXA1, RABEP2, ZMYM3, SLC25A10, EPN1, PLXDC2, SOS1, FLVCR1, AMPD2, SLC12A4,
CUX1, RAP1B, HEBP2, TXLNG, AMOTL1, CDK5, ZC3H11A, GTSE1, AFG3L2, NCLN, ZWILCH, B2M, GRAMD1C, WRAP53, VAV2, CNN1, SLC25A44, SETDB1, PTK2B, F11R, SCN11A, CLIP1, USP8, ZC3H15, LPIN2,
VPS28, ANXA2, CAPN1, SLC38A10, CYB5R1, ZFPL1, FN3K, TBC1D22A, IFT54, TMEM94, PRKCZ, ELOVL5, TAB1, ACTR10, CWC27, CDT1, CRADD, NCOA3, STX3, ZNF410, NMNAT1, PIN4, ATG101, ECPAS, TSPAN1,
DDX54, RPL13, PCCA, CDK7, CUL1, TYMS, SMC2, SZRD1, IGF2R, WAC, AFAP1L1, RAB9B, TMEM67, STX16, SECISBP2L, CENPI, TRAK2, A2M, TMEM209, TRMU, HAUS2, UGT1A6, USP19
